Organism: Sus scrofa
Source: Gene Ontology annotations
Aspect: biological process
Evidence codes: IBA biological aspect of ancestor; IEA electronic annotation; ISS sequence or structural similarity

Genes annotated directly (3):
- FGFR4 (fibroblast growth factor receptor 4): involved in, IBA; IEA
- CES1 (carboxylesterase 1): involved in, IEA
- CYP7A1 (cytochrome P450 family 7 subfamily A member 1): involved in, IEA; ISS

Further genes annotated to more specific terms (4):
- NR1D1 (nuclear receptor subfamily 1 group D member 1)
- PROX1 (prospero homeobox 1)
- FGF19 (fibroblast growth factor 19)
- STARD4 (StAR related lipid transfer domain containing 4)

GO term: regulation of bile acid biosynthetic process
Any process that modulates the frequency, rate or extent of the chemical reactions and pathways resulting in the formation of bile acids.
Identifier: GO:0070857
Synonyms: regulation of bile acid anabolism; regulation of bile acid biosynthesis; regulation of bile acid formation; regulation of bile acid synthesis
Parent terms: is a regulation of ketone metabolic process; is a regulation of steroid biosynthetic process; is a regulation of small molecule metabolic process
Regulates: regulates bile acid biosynthetic process
Child terms with annotated genes: negative regulation of bile acid biosynthetic process (2); positive regulation of bile acid biosynthetic process (2)
